Organism: Homo sapiens
Source: Enrichr library BioPlex 2017
Set type: proteins that physically interact with the named protein or belong to its complex
Resource: http://bioplex.hms.harvard.edu/

Genes (10):
GDPD5, SLC39A12, UPK1A, LPAR1, IPPK, TEX28, PEX19, SLC2A12, ALDH3B1, CNPY3

Set: SELT
